Transcription factor: Smad5 (SMAD family member 5)
Species: Mus musculus
Database: DoRothEA
Confidence scale: A (highest, curated) to E (lowest, predicted from motifs or co-expression)

Confidence C, positive mode of regulation (12):
Arid1b, Atxn2, Dmtf1, Dmtf1l, Hmgb1, Hnrnpa3, Id3, Nr3c1, Rev1, Rhobtb3, Smc4, Sp3
